Compound: PD082305
Species: Homo sapiens
Database: Probes & Drugs

Targets (4):
- PIK3CA (phosphatidylinositol-4,5-bisphosphate 3-kinase catalytic subunit alpha): biochemical pActivity 6.05
- FLT3 (fms related receptor tyrosine kinase 3): biochemical pActivity 9.78
- CCNT1 (cyclin T1): biochemical pActivity 5.94
- CDK9 (cyclin dependent kinase 9): biochemical pActivity 5.94
